mitochondrial ribosome
Candida albicans SC5314, Gene Ontology annotations

A ribosome found in the mitochondrion of a eukaryotic cell; contains a characteristic set of proteins distinct from those of cytosolic ribosomes.

Identifier: GO:0005761
Parent terms: is a organellar ribosome; part of mitochondrial matrix
Child terms with annotated genes: mitochondrial large ribosomal subunit (36); mitochondrial small ribosomal subunit (19)
Aspect: cellular component
Evidence codes: IEA electronic annotation

Genes annotated directly (1):
- CAALFM_CR07320CA (mitochondrial 54S ribosomal protein uL29m): located in, IEA

Further genes annotated to more specific terms (54):
CAALFM_C101580WA, CAALFM_C103280WA, CAALFM_C104370CA, CAALFM_C104820CA, CAALFM_C110470WA, CAALFM_C111880WA, CAALFM_C112610WA, CAALFM_C201030WA, CAALFM_C201740CA, CAALFM_C203950WA, CAALFM_C204790CA, CAALFM_C205300CA, CAALFM_C207190CA, CAALFM_C207680WA, CAALFM_C300450CA, CAALFM_C403410WA, CAALFM_C404820CA, CAALFM_C500030WA, CAALFM_C500130CA, CAALFM_C500320WA, CAALFM_C500820WA, CAALFM_C501050CA, CAALFM_C503290CA, CAALFM_C503410CA, CAALFM_C505250CA,
CAALFM_C601980CA, CAALFM_C602370CA, CAALFM_C603730CA, CAALFM_C701020CA, CAALFM_C703000CA, CAALFM_CR00490WA, CAALFM_CR04140WA, CAALFM_CR04580WA, CAALFM_CR05150WA, CAALFM_CR07760WA, CAALFM_CR10830CA, IMG2, MRP17, MRP2, MRP20, MRP21, MRP7, MRPL10, MRPL19, MRPL27, MRPL36, MRPL37, MRPL6, MRPL8, MRPS9,
RRNL, RRNS, RSM22, YML6
